# increased interleukin-4 secretion

Organism: Mus musculus
Source: Mouse Genome Informatics, Mammalian Phenotype annotations of single-gene genotypes

increase in the production or release of a soluble factor produced by activated T-cells that induces the expression of MHC class II genes and FC receptors on B-cells and causes their proliferation and differentiation; it also acts on T-cells, mast cells and several other hematopoietic lineage cells

Genes whose perturbation gives this phenotype (57):
- Ahnak (AHNAK nucleoprotein): Ahnak<tm1Vtm>/Ahnak<tm1Vtm> PMID:18191595
- Atf3 (activating transcription factor 3): Atf3<tm1Dron>/Atf3<tm1Dron> PMID:18794337
- Bhlhe41 (basic helix-loop-helix family, member e41): Bhlhe41<tm1.2Cdon>/Bhlhe41<tm1.2Cdon> PMID:19881507
- Ccr4 (C-C motif chemokine receptor 4): Ccr4<tm1Pwr>/Ccr4<tm1Pwr> PMID:12154006
- Ccr5 (C-C motif chemokine receptor 5): Ccr5<tm1Brv>/Ccr5<tm1Brv> PMID:9558111
- Cd274 (CD274 antigen): Cd274<tm1Lpc>/Cd274<tm1Lpc> PMID:21061440
- Cd300lf (CD300 molecule like family member F): Cd300lf<tm1Toki>/Cd300lf<tm1Toki> PMID:23123064
- Cish (cytokine inducible SH2-containing protein): Cish<tm1.2Cdon>/Cish<tm1.2Cdon> PMID:23727894
- Col10a1 (collagen, type X, alpha 1): Col10a1<tm1Ksec>/Col10a1<tm1Ksec> PMID:22692895
- Ctla4 (cytotoxic T-lymphocyte-associated protein 4): Ctla4<tm1Mak>/Ctla4<tm1Mak> PMID:18845758
- Ctse (cathepsin E): Ctse<tm1Kjy>/Ctse<tm1Kjy> PMID:14769879
- Dmd (dystrophin, muscular dystrophy): Dmd<mdx>/Dmd<mdx> PMID:19451692; Dmd<mdx>/Y PMID:19451692
- Dtx1 (deltex 1, E3 ubiquitin ligase): Dtx1<tm1.2Mzl>/Dtx1<tm1.2Mzl> PMID:19592273
- Dusp22 (dual specificity phosphatase 22): Dusp22<tm1Tht>/Dusp22<tm1Tht> PMID:24714587
- Dusp4 (dual specificity phosphatase 4): Dusp4<tm1Plev>/Dusp4<tm1Plev> PMID:21085614
- E2f1 (E2F transcription factor 1): E2f1<tm1Meg>/E2f1<tm1Meg> PMID:15470032
- Eif2ak2 (eukaryotic translation initiation factor 2-alpha kinase 2): Eif2ak2<tm1Cwe>/Eif2ak2<tm1Cwe> PMID:11120814
- Enpp3 (ectonucleotide pyrophosphatase/phosphodiesterase 3): Enpp3<tm1Ktak>/Enpp3<tm1Ktak> PMID:25692702
- Flg (filaggrin): Flg<ft>/Flg<ft> PMID:19349982
- Gpr34 (G protein-coupled receptor 34): Gpr34<tm1.1Shbg>/Gpr34<tm1.1Shbg> PMID:21097509
- Gpr84 (G protein-coupled receptor 84): Gpr84<tm1Lex>/Gpr84<tm1Lex> PMID:15993493
- Havcr1 (hepatitis A virus cellular receptor 1): Havcr1<tm1Vlcg>/Havcr1<tm1Vlcg> PMID:22144095
- Hcst (hematopoietic cell signal transducer): Hcst<tm1.1Dnax>/Hcst<tm1.1Dnax> PMID:17100879
- Hrh1 (histamine receptor H1): Hrh1<tm1Wtn>/Hrh1<tm1Wtn> PMID:9989982
- Ifnb1 (interferon beta 1, fibroblast): Ifnb1<tm1Tl>/Ifnb1<tm1Tl> PMID:12707359
- Ifng (interferon gamma): Ifng<tm1Ts>/Ifng<tm1Ts> PMID:10878379
- Igha (immunoglobulin heavy constant alpha): Igha<tm1Grh>/Igha<tm1Grh> PMID:10072491
- Il27ra (interleukin 27 receptor, alpha): Il27ra<tm1Mak>/Il27ra<tm1Mak> PMID:15004160
- Il4ra (interleukin 4 receptor, alpha): Il4ra<tm3.1Tch>/Il4ra<tm3.1Tch> PMID:20392476
- Il6 (interleukin 6): Il6<tm1Kopf>/Il6<tm1Kopf> PMID:17581589
- Itk (IL2 inducible T cell kinase): Itk<tm1Ljb>/Itk<tm1Ljb> PMID:19416854
- Lat (linker for activation of T cells): Lat<tm1.1Mal>/Lat<tm1.1Mal> PMID:12065839; Lat<tm2.1Mal>/Lat<tm2.1Mal> PMID:12970761
- Mark2 (MAP/microtubule affinity regulating kinase 2): Mark2<tm1Hpw>/Mark2<tm1Hpw> PMID:11287624
- Mbp (myelin basic protein): Mbp<shi>/Mbp<shi> PMID:9628454
- Mefv (Mediterranean fever): Mefv<tm5.1(MEFV)Chae>/Mefv<tm5.1(MEFV)Chae> PMID:21600797
- Mif (macrophage migration inhibitory factor (glycosylation-inhibiting factor)): Mif<tm1Dvd>/Mif<tm1Dvd> PMID:9892616
- Mmp9 (matrix metallopeptidase 9): Mmp9<tm1Tvu>/Mmp9<tm1Tvu> PMID:14764732
- Nfatc2 (nuclear factor of activated T cells, cytoplasmic, calcineurin dependent 2): Nfatc2<tm1Srf>/Nfatc2<tm1Srf> PMID:14573689
- Nfkb2 (nuclear factor of kappa light polypeptide gene enhancer in B cells 2, p49/p100): Nfkb2<tm1Brv>/Nfkb2<tm1Brv> PMID:9314550
- Pou2af1 (POU domain, class 2, associating factor 1): Pou2af1<tm1Pjln>/Pou2af1<tm1Pjln> PMID:17568779
- Ppia (peptidylprolyl isomerase A): Ppia<tm1Lubn>/Ppia<tm1Lubn> PMID:15308100
- Rad50 (RAD50 double strand break repair protein): Rad50<tm4.1Flv>/Rad50<tm4.1Flv> PMID:23569250
- Retnla (resistin like alpha): Retnla<tm1Mer>/Retnla<tm1Mer> PMID:19349464
- Rnf128 (ring finger protein 128): Rnf128<tm1Cdon>/Rnf128<tm1Cdon> PMID:20493730
- Samsn1 (SAM domain, SH3 domain and nuclear localization signals, 1): Samsn1<tm1Xyw>/Samsn1<tm1Xyw> PMID:19923443
- Sh2d2a (SH2 domain containing 2A): Sh2d2a<tm1Jbs>/Sh2d2a<tm1Jbs> PMID:10587356
- Sirt7 (sirtuin 7): Sirt7<tm1Evbo>/Sirt7<tm1Evbo> PMID:18239138
- Slc33a1 (solute carrier family 33 (acetyl-CoA transporter), member 1): Slc33a1<tm1.1Lpu>/Slc33a1<+> PMID:24828632
- Socs4 (suppressor of cytokine signaling 4): Socs4<m1Nch>/Socs4<m1Nch> PMID:24809749
- Spp1 (secreted phosphoprotein 1): Spp1<tm1Rit>/Spp1<tm1Rit> PMID:10657301
- Stat4 (signal transducer and activator of transcription 4): Stat4<tm1Jni>/Stat4<tm1Jni> PMID:15721841
- Stk4 (serine/threonine kinase 4): Stk4<Gt(AJ0315)Wtsi>/Stk4<Gt(AJ0315)Wtsi> PMID:19073936
- Tcra (T cell receptor alpha chain): Tcra<Ln1Ogu>/Tcra<+> PMID:17785826
- Tmem219 (transmembrane protein 219): Tmem219<tm1(KOMP)Vlcg>/Tmem219<tm1(KOMP)Vlcg> PMID:27629921
- Tnfaip8l2 (tumor necrosis factor, alpha-induced protein 8-like 2): Tnfaip8l2<tm1Yhcn>/Tnfaip8l2<tm1Yhcn> PMID:18455983
- Tnfrsf21 (tumor necrosis factor receptor superfamily, member 21): Tnfrsf21<tm1Vmd>/Tnfrsf21<tm1Vmd> PMID:11714751; Tnfrsf21<tm1Ddy>/Tnfrsf21<tm1Ddy> PMID:11485735
- Tnfsf13 (tumor necrosis factor (ligand) superfamily, member 13): Tnfsf13<tm1Pod>/Tnfsf13<tm1Pod> PMID:19016524

Identifier: MP:0008699
Synonyms: increased B cell stimulatory factor-1 secretion; increased B-cell growth factor-1 secretion; increased B-cell growth factor-I secretion; increased B-cell proliferating factor secretion; increased B-cell stimulating factor-1 secretion; increased B-cell stimulatory factor 1 secretion
Parent terms: is a abnormal interleukin-4 secretion
